microRNA set: GO0008327 methyl cpg binding
Species: Homo sapiens
Database: miEAA, miRWalk GO mature

microRNAs (49):
hsa-let-7a-5p, hsa-let-7b-5p, hsa-miR-1-3p, hsa-miR-100-5p, hsa-miR-101-3p, hsa-miR-10a-5p, hsa-miR-10b-5p, hsa-miR-122-5p, hsa-miR-124-3p, hsa-miR-126-3p, hsa-miR-1260b, hsa-miR-140-3p, hsa-miR-140-5p, hsa-miR-146a-5p, hsa-miR-148a-3p, hsa-miR-148b-3p, hsa-miR-149-5p, hsa-miR-152-3p, hsa-miR-155-5p, hsa-miR-185-5p, hsa-miR-186-5p, hsa-miR-191-5p, hsa-miR-193b-3p, hsa-miR-195-5p, hsa-miR-199a-3p,
hsa-miR-199a-5p, hsa-miR-19a-3p, hsa-miR-212-3p, hsa-miR-221-3p, hsa-miR-25-3p, hsa-miR-26a-5p, hsa-miR-29b-3p, hsa-miR-301b-3p, hsa-miR-30b-5p, hsa-miR-30e-5p, hsa-miR-331-3p, hsa-miR-342-3p, hsa-miR-34a-5p, hsa-miR-375-3p, hsa-miR-425-3p, hsa-miR-425-5p, hsa-miR-484, hsa-miR-548b-3p, hsa-miR-615-3p, hsa-miR-7-5p, hsa-miR-802, hsa-miR-877-3p, hsa-miR-92a-3p, hsa-miR-93-5p
